Organism: Rattus norvegicus
Source: Rat Genome Database disease ontology annotations
Evidence codes: ISO sequence orthology

Genes annotated directly (1):
- Kit (KIT proto-oncogene receptor tyrosine kinase): ISO from ClinVar PMID:11208730

Disease: urticaria pigmentosa
The most common form of cutaneous mastocytosis (MASTOCYTOSIS, CUTANEOUS) that occurs primarily in children. It is characterized by the multiple small reddish-brown pigmented pruritic macules and papules.
Identifier: DOID:12309
Synonyms: Maculopapular Cutaneous Mastocytosis; UP/MPCM
Parent terms: is a pigmentation disease; is a cutaneous mastocytosis
